Hydrophthalmos
Homo sapiens, DisGeNET, all sources

UMLS: C0020302
Class: Congenital Abnormality

Score 0.3 or more (5):
CYP1B1, MYOC, LTBP2, TEK, GLIS3

Score 0.1 to 0.3 (36):
- FOXC1 (forkhead box C1)
- PITX2 (paired like homeodomain 2)
- FUT8 (fucosyltransferase 8)
- OCRL (OCRL inositol polyphosphate-5-phosphatase)
- PAX6 (paired box 6)
- ADAMTSL1 (ADAMTS like 1)
- SH3PXD2B (SH3 and PX domains 2B)
- ADAR (adenosine deaminase RNA specific)
- AKT1 (AKT serine/threonine kinase 1)
- DAG1 (dystroglycan 1)
- FKTN (fukutin)
- FGFR2 (fibroblast growth factor receptor 2)
- FOXE3 (forkhead box E3)
- FLNA (filamin A)
- GNAQ (G protein subunit alpha q)
- MAB21L1 (mab-21 like 1)
- PTEN (phosphatase and tensin homolog)
- PYCR1 (pyrroline-5-carboxylate reductase 1)
- SRY (sex determining region Y)
- TWIST1 (twist family bHLH transcription factor 1)
- LARGE1 (LARGE xylosyl- and glucuronyltransferase 1)
- CHST3 (carbohydrate sulfotransferase 3)
- RNASEH2A (ribonuclease H2 subunit A)
- POMT1 (protein O-mannosyltransferase 1)
- TREX1 (three prime repair exonuclease 1)
- SAMHD1 (SAM and HD domain containing deoxynucleoside triphosphate triphosphohydrolase 1)
- B3GAT3 (beta-1,3-glucuronyltransferase 3)
- POMT2 (protein O-mannosyltransferase 2)
- NCAPG2 (non-SMC condensin II complex subunit G2)
- POMGNT1 (protein O-linked mannose N-acetylglucosaminyltransferase 1 (beta 1,2-))
- IFIH1 (interferon induced with helicase C domain 1)
- FKRP (fukutin related protein)
- RNASEH2B (ribonuclease H2 subunit B)
- RNASEH2C (ribonuclease H2 subunit C)
- CANT1 (calcium activated nucleotidase 1)
- ATOH7 (atonal bHLH transcription factor 7)

Score below 0.1, mostly text-mined (19):
- PXDN (peroxidasin)
- CYP2B6 (cytochrome P450 family 2 subfamily B member 6)
- AR (androgen receptor)
- ARHGAP1 (Rho GTPase activating protein 1)
- ARSD (arylsulfatase D)
- FOXC2 (forkhead box C2)
- GJA1 (gap junction protein alpha 1)
- GLC3B (glaucoma 3, primary infantile, B)
- LGALS7 (galectin 7)
- LTBP3 (latent transforming growth factor beta binding protein 3)
- PLXNA2 (plexin A2)
- TYR (tyrosinase)
- KMT2D (lysine methyltransferase 2D)
- KMT2B (lysine methyltransferase 2B)
- VAV3 (vav guanine nucleotide exchange factor 3)
- GDAP1 (ganglioside induced differentiation associated protein 1)
- NUFIP2 (nuclear FMR1 interacting protein 2)
- GPATCH3 (G-patch domain containing 3)
- LGALS7B (galectin 7B)
